GO term: S-formylglutathione hydrolase activity
Species: Saccharomyces cerevisiae S288C
Database: Gene Ontology annotations
Description: Catalysis of the reaction: S-formylglutathione + H2O = formate + glutathione + H+.
Identifier: GO:0018738
Parent terms: is a thiolester hydrolase activity
Aspect: molecular function
Evidence codes: IBA biological aspect of ancestor; IDA direct assay; IEA electronic annotation; RCA reviewed computational analysis

Genes annotated directly (1):
- YJL068C (S-formylglutathione hydrolase): enables, IDA PMID:10427036; IEA; IBA; RCA (part of formaldehyde catabolic process; occurs in cytosol; has input water; has input S-formylglutathionate(1-); has output hydron)
